Organism: Mus musculus
Source: miEAA, miRTarBase mature

microRNAs (1):
mmu-miR-297a-5p

microRNA set: Wsb1
